Organism: Homo sapiens
Source: Harmonizome dataset DisGeNET Gene-Disease Associations
Set type: disease
Association: gene-disease associations curated from genetic association studies
Measurement: genetic association by data aggregation from genome-wide association and other genetic association studies

Genes (11):
AKT1, BMP7, CYP26A1, DACT1, FGF20, GREB1L, ITGA8, PTEN, RET, SGPL1, TBC1D24

Gene set: Sirenomelia
A developmental defect in which the legs are fused together. (Human Phenotype Ontology, HP_0010497)
Link: https://www.disgenet.org/browser/0/1/0/C0037205
